Gene set: PMC7744782-Table 3.xlsx-SVZa-DE-DOWN genes-Unnamed 2
Species: Homo sapiens
Database: Enrichr library Rummagene signatures
Study: PMC7744782
Set type: gene sets mined from supplementary tables of open-access papers
Resource: https://rummagene.com/

Labelled down (424):
ABHD12B, ACTRT3, ADAMTS3, ADAMTS6, ALG13, ALOX5, ANK1, ANKRD2, ANKRD23, ANKRD34B, APRT, AQP8, ARL6IP4, ARPP19, ASIC3, ATF7IP2, ATP11C, ATP2A3, ATP5F1D, ATP5IF1, ATP5MC1, ATP5ME, ATP5MF, ATP5MG, ATP5MGL,
ATP5MJ, ATP5MK, ATP5PD, ATP5PF, AURKAIP1, B3GAT3, BATF, BCL11A, BCL3, BEND6, BEX3, BICDL1, BLOC1S1, BOLA1, BOLA2, BOLA2B, BOLA3, BORA, BRICD5, CABP5, CALML4, CAMK2N1, CATSPER3, CBR3, CC2D2B,
CCDC175, CCDC178, CCDC28A, CCDC3, CCDC77, CCL25, CCL27, CCL28, CCND2, CD101, CD244, CD276, CD34, CD8A, CDH6, CDK10, CENPM, CENPO, CENPS, CENPS-CORT, CEP72, CFAP410, CHCHD1, CHKA, CHRNA3,
CHRNE, CKB, CKM, CLPS, CLVS1, CNTN4, COCH, COL15A1, COL4A4, COMMD1, COPS9, COQ10A, CORT, COX14, COX17, COX4I1, COX5B, COX6B1, COX6C, COX7A2, COX7A2P2, COX7B, COX7C, COX8A, CRIP3,
CST6, CTAG1A, CTAG1B, CTRL, CUTA, CYBA, CYCS, CYGB, DDIT4L, DEFB136, DEGS2, DIO2, DMAC1, DNAH17, DPCD, DPM3, DPP7, DPYS, DTNBP1, DYRK4, EBP, ECSIT, EFNA4, EIF3K, ELOB,
ELOVL4, ENTPD3, ENY2, EPOP, EQTN, ERMAP, ESAM, ESYT3, ETFB, ETNK2, FABP3, FAM110A, FAM53A, FAM89A, FCRL6, FGF13, FGF14, FGR, FHOD1, FKBP2, FOCAD, FOXH1, FOXO1, FOXS1, FUOM,
GCGR, GCH1, GFRA3, GIMAP6, GIPC2, GJA4, GLRX2, GNG3, GP1BB, GPR88, GUCY1A1, GUCY2C, H2AZ1, HAS3, HCAR2, HCAR3, HMCN1, HRAS, HYAL3, HYPK, IGF1, IGFBP6, IGFLR1, IGSF10, IGSF5,
IMMP1L, INPP5A, ITGA10, ITGB1BP1, ITGB1BP2, JPH1, KANK4, KAZALD1, KCNK2, KLK1, KLKB1, KPTN, KRTAP5-10, KRTAP5-2, KRTAP5-5, KRTAP5-7, LAT, LIMD2, LIN7B, LRRC32, LRRK2, LSMEM2, LUC7L, LY6G5C, MAPK11,
MECOM, METTL23, MGAM, MICOS10, MICOS13, MLKL, MNDA, MPC2, MRPL11, MRPL12, MRPL14, MRPL20, MRPL23, MRPL27, MRPL41, MRPL54, MRPS18C, MS4A14, MS4A4A, MS4A4E, MS4A6A, MS4A6E, MS4A8, MSLN, MTFP1,
MUSTN1, MXRA7, NAA38, NDUFA1, NDUFA11, NDUFA12, NDUFA2, NDUFA3, NDUFA7, NDUFAB1, NDUFAF1, NDUFAF4, NDUFAF8, NDUFB1, NDUFB10, NDUFB2, NDUFB4, NDUFB5, NDUFB6, NDUFB7, NDUFS3, NDUFS5, NEXN, NME1-NME2, NME2,
NME2P1, NME7, NOC4L, NOVA1, NPHP4, NPTN, NPY, NQO2, NRG1, NUDT14, NUDT22, ODAPH, OLR1, OR2H2, OVOL1, PCP4, PCSK1, PDE6B, PDE6H, PDGFC, PDP1, PDZK1, PDZK1P1, PENK, PFDN6,
PHKG2, PIGZ, PKHD1, PLA2R1, PLAC9, PLAUR, PLCD4, PMFBP1, PMVK, PNPLA5, POLR2J, POLR2J2, POLR2J3, POMC, PPM1J, PRDM2, PRKCB, PRSS55, PRSS8, PSCA, PSMB10, PSMG3, PSMG4, PTHLH, PTPN7,
PTPRH, PTPRR, PTRHD1, PYHIN1, RAB34, RABGAP1L, RARRES1, RBMS1, RBP4, RBPMS, RDH13, RDM1, RFLNB, RGS20, RGS9, RHCE, RHD, RIC8B, RIIAD1, RIPK1, ROMO1, RPAIN, RPL23, RPL23A, RPL31,
RPL36A, RPS12, RPS16, RPS21, RPS27, RPS28, RS1, RTKN2, RTN2, RUMY1, RUMY2, RUMY3, RUMY4, RYR3, SAMSN1, SEC61G, SERP2, SFXN4, SHISAL2B, SLC19A3, SLC25A31, SLC38A8, SLC8A3, SLFNL1, SLIRP,
SMOC2, SNAI3, SNF8, SNRPD2, SOCS2, SOD2, SORBS2, SOX17, SPATA2L, SPDYA, SPR, STARD5, STRC, STRCP1, SULT1A1, SULT1A2, SULT1A3, SULT1A4, SYTL3, TAC1, TAFA4, TAGLN3, TBC1D7, TDRD5, TEK,
TESC, TESPA1, TFAP2E, THOC7, TICRR, TMEM158, TMEM200B, TMEM82, TMPRSS9, TMSB10, TNFRSF10A, TNFRSF10B, TNFRSF10C, TNFRSF10D, TNNC2, TNNI3, TNNT1, TOMM7, TPD52L1, TPM1, TPSG1, TRNP1, TRPM4, TSLIG3C, TSPAN13,
TSTD1, TUBG2, UBE2T, UBL5, UQCC2, UQCR11, UQCRB, UQCRH, UQCRHL, UQCRQ, USHBP1, USP50, VSIG2, WDR5B, WDR83, WIF1, WNT16, XPA, ZFPM1, ZG16B, ZNF582, ZNF593, ZNHIT1, ZSCAN4
